# regulation of postsynapse organization (GO:0099175)

Organism: Homo sapiens
Source: miEAA, GO Annotations indirect mature

microRNAs (76):
- hsa-let-7c-3p
- hsa-miR-100-3p
- hsa-miR-106b-5p
- hsa-miR-1178-5p
- hsa-miR-1207-3p
- hsa-miR-124-3p
- hsa-miR-1277-5p
- hsa-miR-147a
- hsa-miR-149-5p
- hsa-miR-151a-5p
- hsa-miR-154-3p
- hsa-miR-154-5p
- hsa-miR-155-5p
- hsa-miR-16-5p
- hsa-miR-17-5p
- hsa-miR-183-3p
- hsa-miR-186-5p
- hsa-miR-190a-3p
- hsa-miR-202-3p
- hsa-miR-20a-5p
- hsa-miR-20b-5p
- hsa-miR-21-5p
- hsa-miR-218-5p
- hsa-miR-222-3p
- hsa-miR-26a-5p
- hsa-miR-26b-5p
- hsa-miR-30a-5p
- hsa-miR-3161
- hsa-miR-329-3p
- hsa-miR-33a-3p
- hsa-miR-362-3p
- hsa-miR-3679-3p
- hsa-miR-374a-5p
- hsa-miR-3911
- hsa-miR-3924
- hsa-miR-3941
- hsa-miR-421
- hsa-miR-4267
- hsa-miR-4279
- hsa-miR-4307
- hsa-miR-4427
- hsa-miR-4436a
- hsa-miR-4446-5p
- hsa-miR-4452
- hsa-miR-4635
- hsa-miR-4680-3p
- hsa-miR-4701-5p
- hsa-miR-4709-5p
- hsa-miR-4762-3p
- hsa-miR-487b-3p
- hsa-miR-5000-3p
- hsa-miR-5011-5p
- hsa-miR-516a-3p
- hsa-miR-5187-3p
- hsa-miR-5197-5p
- hsa-miR-519d-3p
- hsa-miR-526b-5p
- hsa-miR-539-5p
- hsa-miR-5580-5p
- hsa-miR-574-5p
- hsa-miR-578
- hsa-miR-588
- hsa-miR-599
- hsa-miR-603
- hsa-miR-6083
- hsa-miR-615-3p
- hsa-miR-624-3p
- hsa-miR-644a
- hsa-miR-663b
- hsa-miR-6768-5p
- hsa-miR-6840-5p
- hsa-miR-6867-5p
- hsa-miR-7108-5p
- hsa-miR-8485
- hsa-miR-92a-3p
- hsa-miR-93-5p
